Meningitis, Cryptococcal
Homo sapiens, Enrichr library DisGeNET

Set type: genes associated with a disease
Resource: https://www.disgenet.org

Genes (9):
- ACTA2 (actin alpha 2, smooth muscle)
- CAV1 (caveolin 1)
- FCGR2A (Fc gamma receptor IIa)
- FCGR2B (Fc gamma receptor IIb)
- FCGR2C (Fc gamma receptor IIc (gene/pseudogene))
- IFNG (interferon gamma)
- MBL2 (mannose binding lectin 2)
- MBL3P (mannose-binding lectin family member 3, pseudogene)
- PMP2 (peripheral myelin protein 2)
